EMI domain
Homo sapiens, Harmonizome dataset InterPro Predicted Protein Domain Annotations

Link: https://www.ebi.ac.uk/interpro/entry/IPR011489
Set type: protein domain
Association: protein-protein domain associations by sequence similarity to domain signatures
Measurement: association by computational motif search

Genes (16):
- PEAR1 (platelet endothelial aggregation receptor 1)
- MEGF6 (multiple EGF like domains 6)
- UMODL1 (uromodulin like 1)
- MMRN2 (multimerin 2)
- EMILIN3 (elastin microfibril interfacer 3)
- POSTN (periostin)
- MMRN1 (multimerin 1)
- MEGF10 (multiple EGF like domains 10)
- EMILIN1 (elastin microfibril interfacer 1)
- MEGF11 (multiple EGF like domains 11)
- EGFL7 (EGF like domain multiple 7)
- EMID1 (EMI domain containing 1)
- EMILIN2 (elastin microfibril interfacer 2)
- TGFBI (transforming growth factor beta induced)
- COL26A1 (collagen type XXVI alpha 1 chain)
- EGFL8 (EGF like domain multiple 8)
